Organism: Homo sapiens
Source: Harmonizome dataset GO Biological Process Annotations
Set type: biological process
Association: gene-biological process associations from curated gene annotations
Measurement: association by literature curation

Genes (12):
EPB42, EPO, ERCC2, FLVCR1, G6PD, HBZ, KLF1, KLF2, L3MBTL3, MAEA, PTBP3, TAL1

Gene set: erythrocyte maturation
A developmental process, independent of morphogenetic (shape) change, that is required for an erythrocyte to attain its fully functional state. (Gene Ontology, GO_0043249)
Link: http://amigo.geneontology.org/amigo/term/GO:0043249
